microRNA set: SH3YL1
Species: Homo sapiens
Database: miEAA, NPInter precursor

microRNAs (4):
- hsa-mir-148a
- hsa-mir-148b
- hsa-mir-216b
- hsa-mir-448
